endosome biogenesis variant WBPhenotype:0001803
Caenorhabditis elegans, WormEnrichr library Phenotypes WormBase 2018

Set type: genes associated with a phenotype

Genes (10):
amph-1 chat-1 pab-1 rabx-5 rme-6 rpl-30 tat-1 unc-26 vab-10 vps-18
